Disease: Galactosialidosis
Species: Homo sapiens
Database: Orphanet rare diseases and associated genes
Description: Galactosialidosis is a lysosomal storage disease characterized by coarse facial features, macular ''cherry red spot'', and dysostosis multiplex. Clinical presentation can be heterogenous ranging from a severe, early-onset, rapidly progressive infantile form to late onset, slowly progressive juvenile/adult form.
Identifier: ORPHA:351
Parent terms: is a Oligosaccharidosis; is a Neurometabolic disease; is a Rare disorder with progressive predominantly macular disorder as a major feature; is a Lysosomal storage disease with skeletal involvement

Associated genes (1):
- CTSA (cathepsin A): disease-causing germline mutation(s)
